# Whipple disease

Organism: Homo sapiens
Source: Enrichr library Rare Diseases AutoRIF ARCHS4 Predictions
Set type: genes associated with a disease
Resource: https://amp.pharm.mssm.edu/geneshot/

Genes (200):
ABCC1, ABCD1, ACSL1, ACTR2, ACTR3, ADORA2A, AMPD3, ANAPC2, ANXA11, AP5B1, APH1A, ARAP1, ARHGAP31, ARHGEF11, ARHGEF2, ATP13A3, B4GALT5, BCL3, C1QC, C3AR1, CAPZB, CCR5, CD4, CD68, CEBPB,
CHMP4B, CHPF2, CHST11, CLCN7, CMTR1, CREG1, CSF1R, CTDSP1, CTSA, CTSB, CTSD, CTSH, CTSZ, CYTH1, DHX58, DNM2, EFHD2, EHBP1L1, EHD1, EHD4, ELF4, ELL, EMILIN2, FBRS, FCGRT,
FLII, FLNA, FOSL2, FURIN, GAA, GAK, GBP2, GNAI2, GNS, GPR84, GRAMD1A, GRINA, GRN, HCK, HELZ2, HEXB, HLA-A, ICAM1, IER3, IFI30, IFNGR2, IGF2R, IKBKG, IL10RA, IL13RA1,
IL4R, INF2, ISY1-RAB43, KHNYN, KLF13, LAMP1, LAP3, LAPTM5, LASP1, LGALS9, LHFPL2, LILRB2, LILRB4, LITAF, LRP10, MAN2B1, MAP2K3, MAPKAPK2, METRNL, MGAT1, MINK1, MMP14, MMP19, MOB3C, MOGS,
MSC, MSN, MVP, MYH9, MYO9B, NFKB1, NFKB2, NFKBIE, NINJ1, NOP9, NUCB1, OGFR, OSCAR, PACSIN2, PARP10, PFKFB3, PHRF1, PICALM, PIK3AP1, PIK3R5, PILRA, PIM3, PLAUR, PLEKHM2, PLEKHO1,
PLEKHO2, PNPLA6, PPARD, PPP1R18, PPP6R1, PRKCD, PSAP, PTPN1, RAB35, RAB5C, RAB7B, RAPGEF1, RELB, RHOG, RIPK1, RNF19B, RPS6KA1, SBNO2, SDF4, SEC61A1, SEPTIN9, SH3BP1, SIGLEC1, SIGLEC9, SIRPA,
SLC15A3, SLC16A3, SNX9, SPHK1, SPSB1, SQOR, SQSTM1, SRC, STAT6, STK40, STX11, SUN2, SUPT6H, SZRD1, TAP1, TBC1D2B, TCIRG1, TEP1, TFE3, TGFB1, TGOLN2, TICAM1, TLN1, TLR2, TMBIM1,
TMEM127, TNFAIP2, TNFRSF14, TNFRSF1A, TNFRSF1B, TNIP1, TNS3, TOM1, TPCN1, TPP1, TRAF1, TRAPPC10, TRIM25, TRIP10, TYMP, UNC93B1, UPF1, USF2, VASP, WDR1, WDR81, ZC3H12A, ZDHHC5, ZNF710, ZYX
